# endoplasmic reticulum N-glycan trimming

Organism: Rattus norvegicus
Source: Gene Ontology annotations
Aspect: biological process
Evidence codes: ISO sequence orthology

The trimming, in the ER, of the protein newly attached N-glycan by glucosidases and mannosidases to produce high mannose-type N-glycans.

Genes annotated directly (1):
- Man1b1 (mannosidase, alpha, class 1B, member 1): involved in, ISO

Identifier: GO:0140277
Synonyms: ER N-glycan trimming
Parent terms: is a N-glycan processing
